Organism: Homo sapiens
Source: CellMarker 2.0
Tissue: Myometrium
Condition: normal

Marker genes (2):
- CD44 (CD44 molecule (IN blood group)): experiment (PMID 25989979)
- STRO-1: experiment (PMID 25989979)

Cell type: Myometrial stem cell, Myometrium
Cell Ontology: CL:0000034
Papers: Stro-1/CD44 as putative human myometrial and fibroid stem cell markers. Fertility and sterility 2015 (PMID 25989979)
